Organism: Xenopus tropicalis
Source: Gene Ontology annotations
Aspect: biological process
Evidence codes: IBA biological aspect of ancestor

Genes annotated directly (2):
- llgl1 (LLGL1, scribble cell polarity complex component): involved in, IBA
- llgl2 (LLGL2, scribble cell polarity complex component): involved in, IBA

Further genes annotated to more specific terms (12):
ankfn1, ankfn1l, cdk5rap2, dctn1, gpsm1, gpsm2, mapre1, nde1, ndel1, numa1, pafah1b1, spdl1

GO term: establishment of spindle orientation
Any process that set the alignment of spindle relative to other cellular structures.
Identifier: GO:0051294
Synonyms: orienting of spindle; spindle orientation
Parent terms: is a establishment of spindle localization; part of establishment of cell polarity
Child terms with annotated genes: establishment of mitotic spindle orientation (12)
